Transcription factor: PAX8 (paired box 8)
Species: Homo sapiens
Database: ChEA3 tissue library, all tissues
Content: genes co-expressed with the factor in samples of this tissue

Co-expressed genes (300):
TSHR, TG, FOXE1, TPO, CTD-2182N23.1, SLC26A4, KCNJ16, SLC26A7, COL9A3, CLDN16, IYD, CDH16, INPP5J, RASD1, SLC5A5, C16orf89, RAPGEF3, GPX3, CLCNKA, LCN2, AQP2, UMOD, APOL1, ATP13A4, SLC12A1,
RHEX, ANKRD34B, KCNJ1, PRB1, AFAP1L2, SMOC2, PKHD1, ADM2, C12orf75, RGL3, SLC34A1, KCNQ1, RNASET2, ZCCHC12, ITGA9, EGF, HS3ST3A1, AP2A2, HRNR, LONRF2, GPRC5C, DIO1, DOCK9, CYS1, LTBR,
IER5L, RAP1GAP, SEMG2, SEMG1, DEFB1, SOX17, SLC25A29, SLPI, SLC22A12, CLCNKB, CLDN3, PGPEP1, PDE9A, CYP4F8, PTPRM, PRB2, ISM1, ADGRF1, FAM167A, WDR72, CRYBG3, KLK8, TCIM, CSTB, PAX2,
SDC4, KRT7, CLDN7, TRIM56, TOB2, SCNN1A, RRBP1, GLIS3, AKT2, FNDC1, ADGRG1, PLPP3, ITGA3, MYADM, VTCN1, LEFTY1, POR, SLC5A3, AC018804.6, TBX3, IER2, AC108938.5, TMEM72, RP11-420L9.2, C2CD4A,
ADAMTS1, LPCAT2, PLXNB2, MATN2, RNF183, CEBPD, PDZK1IP1, NAT8, CDH1, DAPK2, AVPR1B, KIAA1217, MET, PKHD1L1, TRIOBP, EVC, FOSB, ANO1, RXFP1, SLC22A6, NPM1P27, HNF1B, PATE1, USP29, ECE1,
CMTM4, ACTBL2, ZFP36L1, IGFN1, DMKN, SLC44A3-AS1, MIOX, AFF1, SNX21, CYP51A1P3, SLC5A8, DUOXA1, PAEP, SDR16C6P, WWC1, NKX2-1, LRRN4, IGSF1, RBPMS, ATF3, SCX, KCNJ15, LIPG, ARHGEF5, MED13,
SNX1, ATOH8, TMC4, KIF13B, ARSD, TPCN1, SPINT2, PDE8B, GALNT18, PYY, CEP295NL, COBLL1, ELF3, HOXC6, PDXK, RTN4RL2, S100A13, ARHGEF35, ITGB3, AMIGO2, VSTM4, RP11-290H9.2, SLCO4A1, EPS8L2, FAM110C,
CPAMD8, ARHGAP29, VPS13D, TCERG1L, SLC22A8, COL23A1, CLDN1, SLCO2A1, NDST1, LIMS3, RPS16, APLP2, ZNF587P1, FCGBP, DCDC2, COL4A4, MST1L, MICAL2, HOXD8, NPHS2, FGFRL1, DRC10, LRRC41, MECOM, UGT2B7,
TGM7, CRLF2, SNX9, ANXA4, BHLHE41, CREB3L2, AIF1L, SHISA8, GPAT4, CHST2, SLC22A2, MMP15, RAI1, IGFBP7, C3orf36, PIM3, GGT1, IGFBP3, LAMC1, ZBTB7A, INSL5, SPSB2, GGT3P, ST13P13, HIRA,
CLDN4, GAL3ST1, ARHGEF34P, OGDHL, LGALS3BP, ID1, TGFA, CST6, CDC42BPB, MACF1, ATP1B1P1, GTF2I, NALF2, NPNT, ABHD11, PLK3, ITPR3, SORD, HM13, CLCF1, ARHGEF37, VGLL1, LCN12, RASAL1, BCAM,
LSR, SLC7A2, ACTN4, KLHL14, MGLL, MYO5B, COL18A1, RP11-567O18.1, ARHGEF12, VAV2, APOL2, SPRING1, MFSD6L, TMEM139, SLC34A2, TRIM8, ECHDC2, CDC50B, CASTOR3P, MYO1C, KIAA1671, MUC6, KLHDC7A, NOD1, CD81,
WNT7A, CTD-3105H18.16, EHF, LMAN2, MT-ND1, HLA-G, LTBP3, CUEDC1, CATSPERH, TMEM101, FZD1, TANC1, CORO6, PATJ, MLXIP, CRB3, SLC60A1, TMT1A, NR4A1, AGRN, TNFRSF12A, ATP1A1, CLIC3, ALS2CL, BTBD7
